Organism: Homo sapiens
Source: DIANA-TarBase v9 (part 1 of 2)

Targets supported by CLASH, HITS-CLIP (1):
- SIAH2 (siah E3 ubiquitin protein ligase 2)

Targets supported by Chimeric fragments (3):
GTF2A1, RPL7L1, RLN2

Targets supported by Chimeric fragments, HITS-CLIP (2):
- ARFGEF1 (ARF guanine nucleotide exchange factor 1)
- SCAF11 (SR-related CTD associated factor 11)

Targets supported by Chimeric fragments, HITS-CLIP, qCLASH (1):
- UHMK1 (U2AF homology motif kinase 1)

Targets supported by Chimeric fragments, HITS-CLIP, sRNA-Seq (2):
- TMEM69 (transmembrane protein 69)
- USP1 (ubiquitin specific peptidase 1)

Targets supported by HITS-CLIP (2039):
AAK1, AASS, ABCA1, ABCA2, ABCA3, ABCB1, ABCB7, ABCB8, ABCD4, ABCF2-H2BK1, ABCG1, ABHD13, ABHD16A, ABHD17B, ABHD2, ABI2, ABL1, ABL2, ABLIM1, ABTB1, ABTB2, ABTB3, AC132217.2, ACAA2, ACACA,
ACBD6, ACHE, ACKR3, ACO1, ACP6, ACSL6, ACTN1, ACTR10, ACTR6, ACVR1B, ACVR2A, ACVR2B, ADAM22, ADAM8, ADAMTS19, ADAMTS9, ADAMTSL5, ADCY1, ADCY2, ADCY5, ADD2, ADGRA2, ADGRB3, ADGRD1, ADGRF1,
ADGRL1, ADGRL2, ADGRL3, ADK, ADRB2, AEBP1, AGA, AGAP1, AGAP2, AGAP3, AGFG1, AGGF1, AGPAT3, AGPAT5, AHCYL2, AHDC1, AHI1, AJUBA, AKAP9, ALB, ALDH1L1, ALDH2, ALDH6A1, ALDOA, ALG12,
ALG13, ALG3, ALG9, ALPP, AMOTL2, ANGEL1, ANK1, ANK2, ANKAR, ANKHD1, ANKHD1-EIF4EBP3, ANKRD12, ANKRD26, ANKRD27, ANKRD28, ANKRD29, ANKRD30B, ANKRD33B, ANKRD34A, ANKRD44, ANKRD50, ANKRD65, ANO3, ANXA2, AOX1,
AP5B1, AP5M1, AP5Z1, APBA2, APBB1, APBB2, APC2, APOO, AQP4, AR, ARAP3, ARFGAP3, ARFGEF2, ARFRP1, ARHGAP11B, ARHGAP12, ARHGAP20, ARHGAP21, ARHGAP23, ARHGAP29, ARHGAP32, ARHGAP39, ARHGDIB, ARHGEF11, ARHGEF12,
ARHGEF17, ARHGEF7, ARID1A, ARID1B, ARID2, ARID4B, ARK2N, ARL15, ARL4C, ARL8A, ARMC8, ARMCX1, ARMCX2, ARMH3, ARNT, ARPC4-TTLL3, ARRDC4, ASAH1, ASAP1, ASB7, ASH1L, ASIC1, ASIC3, ASNS, ASPA,
ASTN1, ASTN2, ATAD2B, ATE1, ATG2A, ATG4B, ATG7, ATL1, ATL3, ATM, ATP11A, ATP11B, ATP13A1, ATP1A3, ATP2B1, ATP2B3, ATP6V0A1, ATP6V1B2, ATP6V1H, ATP7A, ATP8A1, ATP9A, ATR, ATRX, ATXN1L,
ATXN7, B3GALT2, B3GALT6, B3GAT2, B3GNT2, B4GALNT4, BABAM2, BACE2, BAG3, BAIAP2, BAMBI, BARD1, BAZ2B, BBC3, BCAM, BCAR3, BCAS3, BCL11B, BCO2, BHLHE41, BICD1, BICD2, BID, BIN1, BIRC6,
BLACAT1, BLTP1, BLTP3B, BMP2, BMP2K, BMPR2, BNIP2, BOD1L1, BORCS6, BORCS8-MEF2B, BRAF, BRD3, BRF2, BRMS1, BRMS1L, BRWD1, BSN, BTBD7, BTN3A2, C11orf24, C19orf25, C1orf122, C1orf21, C1QL3, CAB39L,
CACNA1C, CACNA1H, CACNA2D1, CACNG8, CACUL1, CADM2, CADM3, CADM4, CAMSAP1, CAMTA1, CAMTA2, CARNS1, CASKIN2, CASP1, CASTOR2, CAVIN2, CBFA2T3, CBLB, CBX4, CCDC120, CCDC177, CCDC18, CCDC57, CCDC80, CCDC85C,
CCDC88A, CCDC91, CCL7, CCNJ, CCNT2, CCNY, CCSER1, CD163, CD200, CD24, CD2AP, CD59, CD82, CD84, CD9, CDAN1, CDC37L1, CDC42BPA, CDC42EP2, CDC42SE2, CDH1, CDH11, CDH13, CDH7, CDK12,
CDK13, CDK17, CDK19, CDK5R1, CDK9, CDKN2AIP, CDS1, CDSN, CELF2, CELF3, CELF4, CELSR1, CELSR2, CELSR3, CEMIP, CEND1, CENPT, CEP131, CEP192, CEP250, CEP41, CEP85L, CEP89, CEP95, CEP97,
CEPT1, CERS1, CERT1, CFB, CFLAR, CGREF1, CHD2, CHD6, CHD9, CHIC1, CHL1, CHMP1B, CHPF, CHPT1, CHRM1, CHRM2, CHRM3, CHRNB1, CHRNB2, CHST15, CHST6, CIBAR1, CIC, CILK1, CITED1,
CKMT1B, CLASP1, CLASP2, CLCC1, CLCN4, CLCN5, CLEC9A, CLIP3, CLMN, CLN3, CLN8, CLOCK, CLPB, CLPX, CLTCL1, CLU, CMIP, CMTM8, CNDP2, CNEP1R1, CNKSR2, CNOT4, CNOT6L, CNP, CNTN1,
CNTNAP1, CNTNAP4, CNTROB, COBL, COG3, COL12A1, COL1A1, COL1A2, COL3A1, COL4A1, COL4A2, COL5A1, COP1, COPB2, COPS7B, COQ5, CORO2A, CPAP, CPEB2, CPEB3, CPEB4, CPPED1, CPS1, CRB1, CREB1,
CREBL2, CREG2, CRELD2, CRIM1, CRTC3, CSF3, CSNK2A1, CSPG5, CSRNP2, CST6, CSTF1, CSTPP1, CTCF, CTDSPL, CTNNBIP1, CTSA, CTSL, CTTNBP2, CUL2, CUL3, CUL4A, CX3CL1, CXCR4, CXXC1, CYP2U1,
CYP46A1, CYP51A1, CYRIA, CYTH2, DACH1, DAPK3, DCAF10, DCAF17, DCAF8, DCBLD2, DCHS1, DCP2, DCTN5, DCUN1D1, DCUN1D3, DCUN1D4, DCUN1D5, DDHD2, DDR1, DDR2, DDX19B, DDX20, DDX52, DEF8, DEGS2,
DENND2B, DENND2D, DENND4A, DENND4C, DEPDC1B, DEPDC5, DERA, DGKB, DGKD, DGKE, DHDDS, DHRS2, DHRS7B, DHX34, DHX36, DHX37, DHX8, DIDO1, DIP2B, DIRAS3, DIS3L2, DISP1, DISP2, DKK3, DLX5,
DMD, DMRTA2, DMWD, DMXL1, DMXL2, DNAAF5, DNAAF9, DNAH1, DNAJA4, DNAJB11, DNAJB2, DNAJC10, DNAJC11, DNAJC13, DNAJC14, DNAJC24, DNAJC25, DNASE1L1, DNM3, DNMBP, DNMT3A, DOCK10, DOCK3, DOCK4, DOCK5,
DOCK9, DOP1B, DPAGT1, DPF3, DPH7, DPP9, DPY19L1, DPYD, DPYSL5, DSCAM, DTNA, DUS4L, DUSP16, DUSP4, DUSP6, DYNC2LI1, DYNLL2, DYNLT2B, DYRK2, E2F5, E2F8, EARS2, EBF3, ECM1, EDA,
EDEM3, EDIL3, EDNRB, EDRF1, EEIG1, EEIG2, EFEMP1, EFEMP2, EFHC1, EFNA1, EFNA5, EFNB2, EHMT1, EHMT2, EIF2AK4, EIF4ENIF1, ELAPOR1, ELAVL3, ELF1, ELOVL6, ELP1, ELP3, EMC1, EMC10, EMG1,
EML2, EML6, EMSY, ENC1, ENDOV, ENG, ENGASE, ENOX1, ENPP4, ENPP6, ENSG00000124593, ENSG00000198211, ENSG00000203546, ENSG00000214265, ENSG00000241489, ENSG00000244255, ENSG00000249209, ENSG00000250264, ENSG00000254706, ENSG00000255508, ENSG00000256206, ENSG00000256514, ENSG00000256646, ENSG00000258529, ENSG00000258674,
ENSG00000259171, ENSG00000259522, ENSG00000259529, ENSG00000261582, ENSG00000261832, ENSG00000264187, ENSG00000264324, ENSG00000266997, ENSG00000267001, ENSG00000267228, ENSG00000268173, ENSG00000268400, ENSG00000268614, ENSG00000269711, ENSG00000270149, ENSG00000271741, ENSG00000272410, ENSG00000272822, ENSG00000282034, ENSG00000283761, ENSG00000283765, ENSG00000284341, ENSG00000284820, ENSG00000284946, ENSG00000284969,
ENSG00000284989, ENSG00000285130, ENSG00000285238, ENSG00000285245, ENSG00000285304, ENSG00000285505, ENSG00000285547, ENSG00000285635, ENSG00000285779, ENSG00000285816, ENSG00000285827, ENSG00000286001, ENSG00000286165, ENSG00000286235, ENSG00000286239, ENSG00000287725, ENSG00000288520, ENSG00000288591, ENSG00000288674, ENSG00000288710, ENSG00000288894, ENSG00000289690, ENSG00000289694, ENSG00000290230, ENTPD6,
ENTPD7, EPB41L3, EPB41L4B, EPC1, EPC2, EPG5, EPHA10, EPHA2, EPHA3, EPHA5, EPHA7, EPPK1, EPS15, ERBB2, ERBB3, ERBB4, ERBIN, ERICH1, ESCO1, ESR1, ETNK1, ETS1, ETV1, EVA1B, EVL,
EXOC1, EXOC5, EXOC6, EXOC6B, EXOSC2, EXT1, EXT2, F11R, F8A1, F8A3, FADS2, FADS3, FAF1, FAM110C, FAM168A, FAM181A, FAM193A, FAM193B, FAM219A, FAM219B, FAM222B, FANCE, FARP1, FARP2, FAT1,
FAT3, FBN1, FBN2, FBXO34, FBXO41, FBXO42, FBXO46, FBXO8, FBXW7, FCGBP, FERMT2, FERRY3, FGFR2, FGFR4, FHOD3, FICD, FJX1, FKBP15, FKBPL, FLCN, FLNB, FLRT2, FLT1, FLT4, FMNL3,
FN1, FNIP1, FOCAD, FOXD2, FOXP4, FRAS1, FREM2, FRMD3, FRMD6, FRMPD3, FRS2, FRYL, FSD1L, FTO, FUZ, FXR1, FYB1, FYRD1, FZD10, FZD3, FZD5, FZD6, FZD7, FZD9, G0S2,
G6PC3, GABBR1, GABBR2, GABPB2, GABRA1, GABRA4, GABRB2, GABRB3, GAK, GALNT14, GALNT15, GALNT16, GALNT17, GAN, GATA2, GATA4, GBA1, GBF1, GCNT4, GDF10, GET4, GFOD2, GGT7, GIGYF2, GIT1,
GK5, GLB1L2, GLI2, GLI3, GLMP, GLRX, GLS, GNG5, GNL3L, GNPTAB, GOLGA2, GOLGA6L9, GON4L, GPATCH1, GPATCH11, GPATCH2L, GPBP1L1, GPC2, GPCPD1, GPD2, GPER1, GPR107, GPR137, GPR137B, GPR137C,
GPR139, GPR158, GPR160, GPR161, GPR180, GPR27, GPR39, GPR85, GPRC5C, GPSM2, GRAMD1A, GRAMD2A, GRB10, GREB1, GREB1L, GRHPR, GRIA2, GRIA3, GRIN1, GRIN2A, GRIN2B, GSC, GSE1, GSG1L, GSK3A,
GSK3B, GSTCD, GSTM3, GTF2F2, GUCY1A2, H1-3, H1-4, H1-5, H2AC19, H2AC20, H2AJ, H2BC10, H2BC3, H2BC4, H2BC7, H2BC9, H3C13, H4C2, HACE1, HACL2, HAPSTR1, HAS2, HDGFL3, HDHD2, HEATR5A,
HEATR5B, HEATR6, HEBP1, HECTD4, HECW2, HEG1, HELZ, HERC2, HERC4, HERC6, HERPUD1, HID1, HIKESHI, HIPK1, HIPK3, HIVEP2, HLF, HMBOX1, HMCN1, HMOX2, HNF4A, HNRNPLL, HOXD1, HPS5, HPS6,
HSD11B2, HSPA1A, HSPA2, HSPB6, HSPE1-MOB4, IBTK, ICAM5, IDS, IER3IP1, IFFO2, IFIT2, IFNLR1, IFT22, IFT70A, IFT74, IFT80, IGFBP2, IGFBP5, IGFBP7, IL1A, IL24, IL34, IL6R, ILDR1, INF2,
INO80B, INO80B-WBP1, INO80D, INPP5J, INSIG2, INSM1, INSR, INSYN2A, INVS, IPCEF1, IQCJ-SCHIP1, IQSEC2, IRGQ, IRS1, ITGA2, ITGA5, ITGAV, ITGB5, ITM2B, ITPR1, ITPRID2, ITPRIPL2, JADE2, JAG1, JAG2,
JAK1, JAM3, JKAMP, JMJD6, JMY, KALRN, KANK1, KANSL1L, KANSL2, KAT6B, KATNBL1, KBTBD11-OT1, KBTBD2, KBTBD3, KCNA1, KCNC1, KCNC2, KCNH7, KCNJ4, KCNMB4, KCNS1, KCNT1, KCNV1, KCP, KCTD10,
KCTD15, KCTD8, KDF1, KDM2A, KDM4A, KDM5B, KDM6A, KDSR, KIAA0232, KIAA0319, KIAA0586, KIAA1549, KIAA1549L, KIAA1755, KIDINS220, KIF13A, KIF3A, KIF5A, KIF5C, KIFBP, KLC2, KLF4, KLHDC8B, KLHL11, KLHL18,
KLHL24, KLHL25, KLHL26, KLHL27, KLHL29, KLHL36, KLHL5, KMT5B, KNL1, KNSTRN, KPNA4, KPNA5, KRT18, KRT5, KRT6A, L1CAM, LACTB, LAMA1, LAMB1, LAMB2, LANCL3, LAPTM5, LATS2, LCOR, LDAF1,
LDLRAD3, LDLRAD4, LEMD3, LFNG, LGALS3BP, LHFPL6, LIFR, LIG3, LIN7A, LINGO3, LIPE, LIPT1, LMBR1L, LMBRD1, LMCD1, LMNA, LMO7, LMTK2, LOC112694756, LOC122455342, LOC128031836, LOC128125822, LONP2, LONRF1, LOX,
LOXL4, LPIN1, LPIN2, LRCH3, LRIG1, LRP1, LRP10, LRP12, LRP1B, LRP2, LRP4, LRRC1, LRRC28, LRRC39, LRRC55, LRRC57, LRRK1, LRRN2, LSM11, LSM14B, LSR, LTBP1, LURAP1L, LUZP1, LYPD3,
LYSMD3, LYST, LZTR1, MACIR, MACROD1, MAD2L1BP, MADD, MAG, MAGI1, MAGI2, MAGI3, MAIP1, MAMLD1, MAMSTR, MAN1A1, MAN2A1, MAN2A2, MAN2B2, MAOA, MAP1A, MAP2K1, MAP2K4, MAP3K1, MAP3K11, MAP3K2,
MAP3K20, MAP3K3, MAP4K3, MAP7, MAP9, MAPK6, MAPK8, MAPK8IP2, MAPT, MARF1, MARK3, MAST3, MAST4, MATR3, MAU2, MBD6, MBNL2, MBNL3, MCAT, MCC, MCCC1, MCM8, MCOLN1, MCTP1, MCU,
MDFIC, MDM4, MED1, MED12L, MED13L, MED26, MED31, MED6, MED8, MEF2B, MEF2D, MEGF9, MEIS2, MESD, MET, METRN, MFNG, MFSD1, MGA, MGAT1, MGAT4A, MGLL, MIA-RAB4B, MICAL1, MIER3,
MIGA1, MINDY1, MINDY2, MKLN1, MKNK1, MLC1, MLLT10, MLLT6, MMP14, MMP15, MMP16, MMP17, MMUT, MOCOS, MOCS3, MON1B, MON2, MPDZ, MPHOSPH9, MPP3, MPPED1, MPRIP, MRPL38, MRPS30, MRTFA,
MRTFB, MSH2, MSH3, MSL1, MTA3, MTCL2, MTLN, MTMR14, MTMR3, MTMR4, MTX1, MVP, MXD4, MYADM, MYB, MYBL1, MYH10, MYH7, MYLK, MYO16, MYO18A, MYO5A, MYO5C, MYORG, N4BP2,
NAA25, NAAA, NABP1, NACC2, NADK, NAGPA, NALCN, NAPA, NAPEPLD, NAPG, NAT9, NAV1, NBAS, NBEA, NBEAL1, NCBP3, NCDN, NCEH1, NCKAP1, NCOA2, NCOA3, NDEL1, NDOR1, NDRG1, NDUFA13,
NECTIN3, NEIL2, NEK9, NELL2, NEMF, NEXMIF, NF1, NFAT5, NFATC2, NFKB1, NFKBIL1, NFKBIZ, NGRN, NHERF2, NHLRC2, NIN, NIPA1, NIPBL, NLGN4X, NLK, NMT2, NNT, NOCT, NOL4L, NOL9,
NOP9, NOS1AP, NOTCH2, NOTCH3, NPAT, NPC1, NPRL3, NPTX2, NPTXR, NR2C2, NR3C1, NR4A2, NR5A2, NRBP1, NRG3, NRP1, NRP2, NRXN1, NRXN2, NSD3, NSG1, NSUN5, NT5DC3, NTSR1, NTSR2,
NUDT18, NXT2, NYAP2, OBSCN, OBSL1, OGDHL, OLFML2A, OLIG1, OLIG2, OPA1, ORMDL3, OSBPL5, OSBPL8, OTX1, OXR1, P2RX5-TAX1BP3, P2RY2, P4HTM, PAAF1, PABPC3, PAIP2B, PAK5, PALS1, PALS2, PAN2,
PANX2, PAQR8, PAQR9, PARD3, PARG, PARN, PATJ, PCCB, PCDH1, PCDH11Y, PCDHA1, PCDHA10, PCDHA11, PCDHA12, PCDHA13, PCDHA2, PCDHA3, PCDHA4, PCDHA5, PCDHA6, PCDHA7, PCDHA8, PCDHA9, PCDHAC1, PCDHAC2,
PCDHB4, PCDHB9, PCDHGC5, PCGF5, PCLO, PCM1, PDE1A, PDE3A, PDE3B, PDE4B, PDE4DIP, PDE7B, PDGFA, PDGFC, PDIA2, PDIK1L, PDK2, PDLIM5, PDPK1, PDS5B, PDXDC1, PDXK, PEG10, PER2, PEX13,
PEX3, PFDN5, PFKFB4, PFKL, PFKP, PGAP4, PGM2L1, PHC2, PHF20, PHF3, PHF6, PHKB, PHKG2, PHLDA3, PHLPP1, PHLPP2, PHTF2, PIANP, PIAS2, PIGG, PIGM, PIGO, PIGS, PIGT, PIGZ,
PIK3R2, PIP4K2B, PIP4P2, PIP5K1C, PITPNM2, PKP2, PKP3, PLA2G15, PLA2G6, PLAA, PLAG1, PLAT, PLAU, PLAUR, PLCE1, PLCH1, PLEKHA1, PLEKHF2, PLEKHG5, PLEKHH1, PLEKHM1, PLOD3, PLPP1, PLPP5, PLPPR1,
PLPPR4, PLTP, PLXDC2, PLXNB1, PLXNC1, PLXND1, PMF1-BGLAP, PNOC, PNPLA6, POC1B, POF1B, POLR1A, POLR3B, POLR3F, POM121C, POMK, POU2F1, POU6F1, PPIH, PPL, PPM1A, PPM1D, PPM1E, PPM1H, PPM1K,
PPM1L, PPP1R12A, PPP1R13B, PPP1R16B, PPP1R18, PPP1R2, PPP2R1B, PPP4R1, PPP4R3B, PPT2, PPTC7, PRC1, PRDM16, PRDM6, PREX1, PRICKLE2, PRICKLE4, PRIMA1, PRKAA1, PRKAG2, PRKAR1A, PRKAR2B, PRKD3, PRLR, PRR18,
PRRC1, PRUNE2, PRXL2A, PSD, PSEN2, PSKH1, PSMA2, PSMB9, PSMC6, PTAR1, PTCD2, PTCD3, PTCH1, PTCH2, PTDSS2, PTGDS, PTGIS, PTK2, PTPDC1, PTPMT1, PTPN23, PTPN3, PTPN5, PTPRD, PTPRG,
PTPRJ, PTPRM, PWWP3A, PWWP3B, PXDN, PXK, PXYLP1, QDPR, QPCTL, QRICH2, RAB11FIP1, RAB11FIP2, RAB22A, RAB29, RAB2B, RAB30, RAB33B, RAB39A, RAB3GAP2, RAB40B, RAB40C, RAB4B, RABGAP1, RABGAP1L, RAD51C,
RAD51D, RAF1, RAI14, RALGAPA1, RALGDS, RANBP3, RANBP6, RAP1A, RAP1GDS1, RAPGEF2, RAPGEF4, RARA, RASA1, RASA2, RASAL2, RASEF, RASL10B, RASSF2, RASSF5, RBKS, RBM12B, RBM14-RBM4, RBM23, RBM24, RBM47,
RBM4B, RBMS3, RCBTB1, RCL1, RCOR1, REEP3, RELCH, RELN, REPS1, RESF1, RET, REV1, RFFL, RFT1, RFX3, RFX7, RGMB, RGPD5, RGS3, RGS5, RHBDF2, RHOBTB1, RHOBTB3, RHOJ, RHOV,
RHPN2, RIBC2, RIC3, RIC8A, RICTOR, RIMS4, RIN2, RIOX1, RIPK2, RIT2, RMDN1, RMDN3, RNASE4, RND3, RNF115, RNF123, RNF13, RNF139, RNF14, RNF144B, RNF152, RNF182, RNF19A, RNF217, RNF24,
RNF31, RNH1, ROCK2, RORA, RP2, RPH3AL, RREB1, RRM2B, RRP12, RSBN1, RSF1, RSPRY1, RTF2, RTKN, RTN1, RUNDC1, RUNDC3B, RUNX1T1, RUSC2, RXRB, RYR2, S1PR5, SAC3D1, SACK1D, SALL1,
SAMD4A, SAMD4B, SAMD8, SAMTOR, SAR1B, SATB1, SBNO1, SCAI, SCAMP1, SCAPER, SCN2A, SCN3A, SCO1, SCRG1, SDC2, SDC4, SDHA, SEC22A, SEC22B, SEC22C, SEC61A2, SECISBP2L, SEH1L, SEL1L, SEL1L3,
SELENBP1, SELENOM, SEMA3F, SEMA4C, SEMA5A, SEMA6D, SEMA7A, SENP5, SEPSECS, SEPTIN3, SERINC2, SERPINB9, SERPINH1, SERPINI1, SESN1, SESTD1, SETBP1, SETD1B, SETD2, SEZ6L, SFMBT1, SGPP1, SGTB, SH2D3C, SH3BP1,
SH3D19, SH3GL2, SHANK2, SHH, SHISAL1, SHMT1, SHOC2, SHROOM3, SHROOM4, SIAH1, SIGLEC10, SIK1, SIK3, SIPA1L1, SIPA1L2, SIRPA, SIRPB2, SIX1, SIX4, SIX5, SKI, SLC12A2, SLC12A5, SLC13A3, SLC15A4,
SLC16A9, SLC17A5, SLC19A2, SLC1A2, SLC20A2, SLC24A3, SLC25A22, SLC25A36, SLC25A4, SLC25A40, SLC25A46, SLC26A11, SLC26A2, SLC27A3, SLC2A13, SLC2A4RG, SLC30A1, SLC30A7, SLC35B1, SLC35C1, SLC35E3, SLC35E4, SLC35F5, SLC37A3, SLC38A10,
SLC38A12, SLC38A6, SLC39A1, SLC39A13, SLC39A3, SLC40A1, SLC41A3, SLC43A2, SLC44A2, SLC45A1, SLC45A3, SLC4A4, SLC4A5, SLC4A7, SLC5A10, SLC5A3, SLC66A2, SLC66A3, SLC6A1, SLC6A17, SLC6A7, SLC71A1, SLC75A1, SLC7A14, SLC7A2,
SLC8A2, SLC9A8, SLCO3A1, SLCO4A1, SLITRK2, SLITRK4, SMAD2, SMC1B, SMC6, SMG1, SMIM22, SMIM48, SMPD1, SMURF1, SMURF2, SMYD3, SMYD5, SNAP91, SNAPC1, SNCA, SNIP1, SNN, SNRPN, SNTB2, SNURF,
SNX10, SNX16, SOAT1, SOBP, SOCS5, SOD2, SORBS1, SORT1, SOS1, SOS2, SP4, SPON1, SPPL3, SPR, SPRY1, SPRY3, SPRY4, SPRYD3, SREBF1, SREK1, SRGAP1, SRPK2, SRR, SSH3, ST14,
ST3GAL3, ST3GAL5, ST6GAL1, ST6GALNAC2, ST8SIA3, STAG1, STAM2, STAP2, STARD13, STARD3, STAT1, STAT3, STAU2, STC1, STIL, STK33, STK38L, STK39, STOML1, STRN3, STX7, STXBP1, STXBP2, STXBP5, STXBP5L,
STYX, SUCLA2, SUCO, SULF1, SUN1, SUN2, SUPT7L, SYDE1, SYN1, SYNDIG1, SYNPO2, SYP, SYT2, SYT4, TAB3, TAC3, TADA1, TAF1B, TAF4B, TAGLN3, TANK, TAOK2, TARBP2, TAS1R3, TATDN2,
TBC1D13, TBC1D25, TBC1D30, TBCC, TBCD, TBCEL, TBL1XR1, TBL2, TBL3, TBPL1, TBX1, TBX2, TBX3, TCF12, TCF7L1, TCF7L2, TCTA, TCTN2, TCTN3, TDP1, TDRKH, TEAD1, TEAD2, TEF, TEK,
TENM2, TENT2, TESMIN, TEX264, TFAP4, TFEB, TFF3, TGFBRAP1, TGIF1, THAP12, THY1, TIAM1, TIGD5, TIMP3, TIRAP, TJP1, TLE1, TLE3, TM2D2, TM7SF2, TMCC1, TMED3, TMED7-TICAM2, TMEM100, TMEM101,
TMEM121B, TMEM130, TMEM131L, TMEM138, TMEM144, TMEM150C, TMEM178B, TMEM184A, TMEM185A, TMEM192, TMEM240, TMEM242, TMEM245, TMEM268, TMEM272, TMEM276, TMEM276-ZFTRAF1, TMEM35A, TMEM35B, TMEM41B, TMEM59, TMEM62, TMEM63B, TMEM65, TMEM87A,
TMEM87B, TMF1, TMTC1, TMTC3, TMTC4, TMUB2, TNFRSF1A, TNFRSF21, TNFSF10, TNFSF9, TNRC6B, TNS1, TNS3, TOB2, TOGARAM1, TONSL, TOX3, TP53BP1, TP53INP1, TP53INP2, TPCN1, TPCN2, TPRG1, TRABD2B, TRANK1,
TRAPPC5, TRIB1, TRIM35, TRIM46, TRIM59-IFT80, TRIM67, TRIO, TRNT1, TRPC3, TRPM2, TRPM4, TRPM5, TRPS1, TRPV2, TSC22D1, TSEN34, TSFM, TSLIG2, TSPAN1, TSPAN33, TSPAN4, TSPOAP1, TSPYL2, TSPYL4, TTBK2,
TTC1, TTC12, TTC17, TTC21B, TTC23, TTC28, TTC32, TTC39C, TTC9B, TTF2, TTLL11, TTLL7, TTPAL, TTYH1, TUBGCP2, TULP4, TUT4, TXNDC15, TYMP, TYRO3, TYSND1, UBE2D4, UBE2I, UBE2V1, UBE2Z,
UBE3A, UBE3B, UBE3D, UBE4B, UBL3, UBN2, UBOX5, UBR2, UBR3, UBTD1, UCKL1, UGCG, UGGT1, ULK1, UNC13C, UNC5A, UNC79, UNC80, UQCC1, USF3, USH2A, USP2, USP25, USP34, USP37,
USP40, USP47, USP54, UST, UTP6, UTRN, UXS1, VAMP4, VAPB, VCPIP1, VEZF1, VIPAS39, VIPR1, VLDLR, VMP1, VPS11, VPS13A, VPS13D, VPS16, VPS18, VPS33B, VPS4B, VPS50, VPS54, VRK1,
VTI1B, VWF, WASHC2A, WASL, WDR17, WDR19, WDR36, WDR47, WDR53, WDR7, WDR89, WDTC1, WIF1, WIPF1, WIPI2, WNT3A, WNT7A, WRN, WSB1, WT1, WWP2, XKR8, XPO4, XPR1, XYLB,
YAP1, YIF1B, YLPM1, YPEL2, ZBED4, ZBED6, ZBTB10, ZBTB14, ZBTB16, ZBTB21, ZBTB25, ZBTB37, ZBTB39, ZBTB41, ZBTB43, ZBTB44, ZBTB46, ZBTB6, ZBTB7A, ZC3H11A, ZCCHC14, ZCCHC8, ZDHHC17, ZDHHC4, ZDHHC6,
ZFC3H1, ZFHX3, ZFHX4, ZFP36L1, ZFP91-CNTF, ZFTA, ZHX3, ZKSCAN1, ZMYM2, ZMYND11, ZNF121, ZNF142, ZNF180, ZNF320, ZNF362, ZNF367, ZNF436, ZNF449, ZNF462, ZNF511, ZNF511-PRAP1, ZNF521, ZNF536, ZNF548, ZNF580,
ZNF592, ZNF609, ZNF668, ZNF697, ZNF704, ZNF771, ZNF805, ZNF84, ZNFX1, ZNHIT2, ZNRF2, ZSWIM6, ZYG11B, ZZEF1

Targets supported by HITS-CLIP, Luciferase Reporter Assay (3):
CCNE2, CCNF, WEE1

Targets supported by HITS-CLIP, Luciferase Reporter Assay, PAR-CLIP (2):
AGO1, FGF2

Targets supported by HITS-CLIP, Luciferase Reporter Assay, PAR-CLIP, RIP-Seq (1):
- CCND1 (cyclin D1)

Targets supported by HITS-CLIP, Luciferase Reporter Assay, PAR-CLIP, RIP-Seq, Western Blot (1):
IGF1R

Targets supported by HITS-CLIP, Luciferase Reporter Assay, PAR-CLIP, Western Blot (1):
BCL2

Targets supported by HITS-CLIP, Luciferase Reporter Assay, PAR-CLIP, sRNA-Seq (1):
CDC25A

Targets supported by HITS-CLIP, Luciferase Reporter Assay, RIP-Seq (1):
CCNE1

Targets supported by HITS-CLIP, Luciferase Reporter Assay, sRNA-Seq (1):
ANLN

Targets supported by HITS-CLIP, PAR-CLIP (215):
ABR ACADSB ACSL4 ADAM10 ADAM17 ADCY3 ADCY6 ADNP2 AGO2 AGRN AKAP10 AMER1 AMIGO1 AMMECR1L ANKIB1 ANKRD52 ANXA11 ARHGAP5 ARIH1 ATG13 ATOSA ATXN7L3 BCL9L BCORL1 BCR
BLZF1 BRPF3 BTG2 CACHD1 CAVIN1 CCDC6 CDC42BPB CDK5RAP1 CDS2 CHD4 CHD7 CLSTN3 COG5 COL6A2 CREBBP CYB561 DCAF1 DCAKD DDX3Y DENND4B DERL1 DHX57 EFR3A EGFR EHD2
ELF2 ENO2 ENTPD4 EP300 EPAS1 ERAP1 ERLIN2 ETV6 EXOC4 FHOD1 FMNL2 FNDC3B FOS FOSL2 FST FZD4 GIGYF1 GLCE GPATCH8 GPR3 GPRIN1 H1-2 H6PD HARS2 HDAC7
HECTD1 HERC1 HSPG2 HTT HYCC2 IER3 IGF2R INTS11 IPPK IRF2BPL ITPR3 JARID2 KAT6A KCMF1 KIF18B KIF1B KIF21A KIFAP3 KLF5 KLHL15 KLHL42 KMT2A KMT2B KMT2D LAMA5
LARP1B LATS1 LOC114841035 LPCAT1 MACF1 MAN1A2 MAP1B MAP3K21 MAP3K9 MAPK9 MAPKBP1 MBNL1 MBOAT7 MICAL3 MMD MON1A MOSPD3 MOV10 MSL2 MYO19 MYO1C MYO9A NCOR2 NEO1 NFIX
NLRX1 NPAS2 NR4A1 OTUD1 PDE7A PDE8B PGAP2 PIEZO1 PIK3R1 PLEC PLOD1 PLXNA1 PMF1 POGZ POLR1B PPFIA1 PPP1R11 PRKCA PTPN18 PTPN4 PURA PXN RAPGEF1 RAVER1 RBMS1
RCOR3 REV3L RIC1 RIMKLA RNF145 RNF213 RPRD2 SEC16A SEC24A SEMA6C SEPTIN9 SETD5 SETX SEZ6L2 SIDT2 SIK2 SLC16A2 SLC26A6 SLC29A2 SLC35F6 SLC7A6 SLC9A3 SLC9A6 SMAD7 SNX25
SPARC SPRED1 SPTBN1 SRCAP STAM STK35 STK40 SUSD6 SYNE2 TACC2 TANC2 TAOK1 TAP2 TET3 TFAP2A TIMP2 TLK1 TMC6 TMEM184C TRAF3 TRAPPC14 TRRAP UBR4 UFD1 URB1
USF2 USP31 USP42 VEGFA VIRMA WDFY1 WFS1 XIAP ZBTB20 ZBTB34 ZC3H6 ZDHHC8 ZER1 ZNF106 ZNF777

Targets supported by HITS-CLIP, PAR-CLIP, RIP-Seq (9):
SGK1 RASGEF1B PIP4P1 CDK6 SLC2A3 SLC38A9 MINK1 RALGAPB TSC22D2

Targets supported by HITS-CLIP, PAR-CLIP, RIP-Seq, qCLASH (1):
- THBS1 (thrombospondin 1)

Targets supported by HITS-CLIP, PAR-CLIP, RIP-Seq, sRNA-Seq (5):
ACTB GMFB MRPL20 PLAGL2 PRKAR2A

Targets supported by HITS-CLIP, PAR-CLIP, RNA-Seq (2):
BCL7B, HBP1

Targets supported by HITS-CLIP, PAR-CLIP, RNA-Seq, sRNA-Seq (3):
- HK1 (hexokinase 1)
- TNPO1 (transportin 1)
- ARL8B (ARF like GTPase 8B)

Targets supported by HITS-CLIP, PAR-CLIP, qCLASH (5):
- EMC4 (ER membrane protein complex subunit 4)
- ITGB4 (integrin subunit beta 4)
- MAP1S (microtubule associated protein 1S)
- PEDS1-UBE2V1 (PEDS1-UBE2V1 readthrough)
- PRKACA (protein kinase cAMP-activated catalytic subunit alpha)

Targets supported by HITS-CLIP, PAR-CLIP, qCLASH, sRNA-Seq (12):
SON, MT-ND4L, GALNT2, E2F3, DYNC1H1, GSTP1, GCN1, ANKRD17, TM9SF2, VIM, ZYX, BLTP2

Targets supported by HITS-CLIP, PAR-CLIP, sRNA-Seq (143):
- ACLY (ATP citrate lyase)
- ACTN4 (actinin alpha 4)
- ADIPOR2 (adiponectin receptor 2)
- AGL (amylo-alpha-1,6-glucosidase and 4-alpha-glucanotransferase)
- AGPAT1 (1-acylglycerol-3-phosphate O-acyltransferase 1)
- AHSA1 (activator of HSP90 ATPase activity 1)
- ALAS1 (5'-aminolevulinate synthase 1)
- ANP32E (acidic nuclear phosphoprotein 32 family member E)
- AP2B1 (adaptor related protein complex 2 subunit beta 1)
- AP2M1 (adaptor related protein complex 2 subunit mu 1)
- APP (amyloid beta precursor protein)
- ARF3 (ARF GTPase 3)
- ATP5F1B (ATP synthase F1 subunit beta)
- ATXN7L3B (ataxin 7 like 3B)
- BAZ2A (bromodomain adjacent to zinc finger domain 2A)
- BPNT1 (3'(2'), 5'-bisphosphate nucleotidase 1)
- C5orf24 (chromosome 5 open reading frame 24)
- CANX (calnexin)
- CAPRIN1 (cell cycle associated protein 1)
- CCNB1IP1 (cyclin B1 interacting protein 1)
- CDC42 (cell division cycle 42)
- CDC5L (cell division cycle 5 like)
- CDIPT (CDP-diacylglycerol--inositol 3-phosphatidyltransferase)
- CDV3 (CDV3 homolog)
- CELF1 (CUGBP Elav-like family member 1)
- CHERP (calcium homeostasis endoplasmic reticulum protein)
- CNOT1 (CCR4-NOT transcription complex subunit 1)
- CRTAP (cartilage associated protein)
- DAG1 (dystroglycan 1)
- DDX42 (DEAD-box helicase 42)
- DLD (dihydrolipoamide dehydrogenase)
- EEF1A1 (eukaryotic translation elongation factor 1 alpha 1)
- EFTUD2 (elongation factor Tu GTP binding domain containing 2)
- EIF4G1 (eukaryotic translation initiation factor 4 gamma 1)
- EIF4G2 (eukaryotic translation initiation factor 4 gamma 2)
- EIF5B (eukaryotic translation initiation factor 5B)
- EPRS1 (glutamyl-prolyl-tRNA synthetase 1)
- FAM120A (family with sequence similarity 120 member A)
- FASN (fatty acid synthase)
- FLNA (filamin A)
- GANAB (glucosidase II alpha subunit)
- GET3 (guided entry of tail-anchored proteins factor 3, ATPase)
- GJA1 (gap junction protein alpha 1)
- GNA13 (G protein subunit alpha 13)
- GNAI3 (G protein subunit alpha i3)
- GRINA (glutamate ionotropic receptor NMDA type subunit associated protein 1)
- GTF3C2 (general transcription factor IIIC subunit 2)
- GUCD1 (guanylyl cyclase domain containing 1)
- HM13 (histocompatibility minor 13)
- HMGA1 (high mobility group AT-hook 1)
- HSP90AA1 (heat shock protein 90 alpha family class A member 1)
- HUWE1 (HECT, UBA and WWE domain containing E3 ubiquitin protein ligase 1)
- ID3 (inhibitor of DNA binding 3)
- ISYNA1 (inositol-3-phosphate synthase 1)
- IVNS1ABP (influenza virus NS1A binding protein)
- KIF23 (kinesin family member 23)
- KPNA3 (karyopherin subunit alpha 3)

microRNA: hsa-miR-503-5p
